Organism: Schizosaccharomyces pombe
Source: PomBase single-locus phenotype annotations

Genes whose perturbation gives this phenotype (1):
- ase1 (antiparallel microtubule cross-linking factor Ase1): ase1delta (deletion, microscopy) PMID:15689489

Phenotype: abnormal interpolar microtubule length distribution during anaphase B
A physical cellular phenotype in which the distribution of lengths of interpolar microtubules in the mitotic spindle is abnormal during anaphase B.
Identifier: FYPO:0007981
Parent terms: is a abnormal bipolar mitotic spindle
